KIF21A (Homo sapiens): relations recorded in MSigDB transcription factor motif sets

KIF21A has its expression controlled by FOXF2; FOXJ1; LEF1; NF1; ZBTB18.